# DHFRP1

Organism: Homo sapiens
Source: miEAA, miRTarBase mature

microRNAs (2):
- hsa-miR-193b-3p
- hsa-miR-24-3p
